microRNA set: Histone modifications
Species: Mus musculus
Database: miEAA, miRPathDB WikiPathways mature

microRNAs (1):
mmu-miR-5116
